# 4933406F09Rik

Organism: Mus musculus
Source: miEAA, NPInter mature

microRNAs (12):
- mmu-miR-134-5p
- mmu-miR-138-5p
- mmu-miR-142a-3p
- mmu-miR-146a-5p
- mmu-miR-146b-5p
- mmu-miR-186-5p
- mmu-miR-190b-5p
- mmu-miR-28a-5p
- mmu-miR-3473a
- mmu-miR-379-5p
- mmu-miR-411-3p
- mmu-miR-882
